Organism: Homo sapiens
Source: Harmonizome dataset GWASdb SNP-Disease Associations
Set type: disease
Association: gene-disease associations by manual GWAS curation
Measurement: genetic association by data aggregation from genome-wide association and other genetic association studies

Genes (12):
GRM4 ADAMTS6 ADAMTS17 TASOR2 ARHGEF10 CREB5 ZC3H3 KCNMA1 MTSS1 GPR149 TRAPPC9 RAD50

Gene list: osteosarcoma
A sarcoma originating in bone-forming cells, affecting the ends of long bones. It is the most common and most malignant of sarcomas of the bones, and occurs chiefly among 10- to 25-year-old youths. (From Stedman, 25th ed). A malignant mesenchymal tumor arising from the bone.|A usually aggressive malignant bone-forming mesenchymal tumor, predominantly affecting adolescents and young adults. It usually involves bones and less frequently extraosseous sites. It often involves the long bones (particularly distal femur, proximal tibia, and proximal humerus). Pain with or without a palpable mass is the most frequent clinical symptom. It may spread to other anatomic sites, particularly the lungs. (Experimental Factor Ontology, EFO_0000637)
Link: http://jjwanglab.org/gwasdb/gwasdb2/gwasdb2/go_trait/DOID:3347
